# ETS1 (ETS proto-oncogene 1, transcription factor)

Organism: Homo sapiens
Source: ChEA3 tissue library, heart
Content: genes co-expressed with the factor in samples of this tissue

Co-expressed genes (300):
ROCK2, TANC1, FGFR1OP2, CDH5, ARAP3, UBE2W, EMCN, TACC1, TNFRSF1B, ITGA1, MCTP1, SMG7, TEK, PPP6R3, KLF7, RAPGEF5, ADGRF5, IDE, S1PR1, PLEKHG1, TUT7, MMRN2, PARP14, EBF1, DOCK6,
NOTCH1, CARD8, CCDC68, ZC3H4, FLT1, SLFN11, PHF8, BMPR2, DLL4, DNAJB6, ELF1, MARCHF7, DOCK9, GBP4, FBRS, CYSLTR2, CPNE8, IFNAR1, MAST4, FCHSD2, ARHGEF7, PTPRB, CD34, GARRE1, FCHO2,
BCL6B, EVA1C, ETS2, PARP9, EPAS1, SCARF1, PIK3R3, TMOD2, PDE8A, DGKE, STK17A, NBEA, ITGA6, KL, MICALL2, ST8SIA6, TMTC1, RP11-307A17.2, PREX2, MYCT1, FMNL3, DIPK2B, ERG, R3HCC1L, TSHZ1,
TOX4, RBMS2, RNF19A, CD93, PEX6, CALCRL, MTMR10, DERL1, ESAM, CNOT6L, ITPKC, ACER2, ESYT2, CREB5, HERC2P2, GRB10, STOM, F8, USP12, TCF4, CDK17, PCDH12, ELK3, RNF24, OSTM1,
LRCH1, ZNF382, MGAT4A, ZNF257, LIMS3, CEACAM1, APOLD1, LRRFIP1, TGFBR3, CUX1, RFC1, MRPS25, PHLDB1, GRK5, FLI1, AXIN1, KMT2E, CLEC4E, PTPN12, BTK, ASAP1, PDHX, TNPO3, FAAP24, PURA,
EFCAB14, MCL1, ADAP1, LMTK1, AL354822.1, BCOR, RASIP1, IFIH1, KCTD21, CXCR2P1, ENKUR, NFIB, SHLD2P2, RP11-209M4.1, SMARCA2, RP11-278L15.6, GAPDHP67, RPS7P1, EDNRB, TIE1, EBF2, UPF3B, GTF2H2C, GIMAP6, CYYR1,
OAS3, LDB2, USP24, SPARCL1, KBTBD2, GVINP1, AC255361.1, D2HGDH, CYP4F3, GNAO1, MCF2L, BICRAL, ANKFN1, GCA, AFAP1L1, SEMA4B, PLEKHM1P1, NFIA, AMT, HECW2, DDX59, NEGR1, PDE12, ARHGAP29, PKD1L1,
PDE11A, STARD8, SCN3B, PITPNM2, FBXO41, COL15A1, LRRC57, RAPGEF2, ARHGEF10, LATS1, PCDH1, SPAG9, NLRC3, WWTR1, RBMS1P1, CLEC1A, CLDND1, FBXL3, IL18R1, RALGAPA2, DLC1, ZCCHC14, RHOB, RASAL2, SYNCRIP,
COPZ1, NEDD9, ARPIN, CPT1A, PTPRM, ARHGEF15, SOX7, LOXHD1, SAMD8, MIDEAS, MACIR, AFF1, C3orf70, ITPR1, YTHDC2, RAP2B, ABCA6, P2RX1, SNX19, AP1M1, KIAA2013, ARHGAP31, NOSTRIN, MTUS1, DCDC2,
SPTBN1, FUT1, BTNL9, XIAP, ZEB1, DNAAF9, IZUMO1, RAD21, MFSD6, GIMAP8, PLSCR1, NDRG1, IFI44, TOM1L1, LOC102724594, CYP4V2, CYTH1, SECISBP2L, MEOX2, TLE3, CAV1, MPIG6B, MGAT1, SNX1, NAP1L4P1,
ERC1, CEP112, RHPN2, STEAP4, SMC5, ZNF585B, PLXND1, FAR2P2, PALM2AKAP2, ZNF750, RASSF9, ABCC9, ENG, CASP4, GFOD2, DDX60L, STXBP3, NPR1, PLEKHJ1, PITPNC1, LRRC37A16P, SLC43A3, SLC14A1, DDX3X, BICD2,
PAG1, RAB30, FLT4, THBD, ANO2, SYNJ1, ARL15, FAM120A, ARHGEF12, TNXB, RFTN2, PIK3CA, LONRF3, FAM107A, ITSN2, FGD5P1, RP5-1049G16.4, TBC1D30, TNFSF10, DDX60, BRD10, ZMYND11, GASK1B, CBLB, RBMS3
